Phenotype: imperforate hymen
Species: Mus musculus
Database: Mouse Genome Informatics, Mammalian Phenotype annotations of single-gene genotypes
Description: absence of the normal opening of the thin membrane which may partially occlude the opening of the vagina; here the opening is completely occluded
Identifier: MP:0003540
Parent terms: is a abnormal hymen development

Genes whose perturbation gives this phenotype (2):
- ipv (imperforate vagina): ipv/ipv PMID:2614062
- Vangl2 (VANGL planar cell polarity 2): Vangl2<ska17>/Vangl2<ska17> PMID:21404367
